LARP1B (Homo sapiens): relations recorded in curated interaction databases

LARP1B interacts with ABT1 (BioGRID) [PMID 33961781]; ACTB (BioGRID) [PMID 34079125]; APOBEC3D (IntAct/BioGRID) [PMID 28514442, 33961781]; APP (BioGRID) [PMID 21832049]; BRD7 (BioGRID) [PMID 30940648]; CAPRIN1 (BioGRID) [PMID 29395067]; CBX6 (BioGRID) [PMID 33961781]; CCDC140 (BioGRID) [PMID 33961781]; CCNG1 (BioGRID) [PMID 26186194]; CCNI2 (IntAct/BioGRID) [PMID 26186194, 28514442, 33961781]; CDX1 (IntAct/BioGRID) [PMID 28514442, 33961781]; CLK3 (BioGRID) [PMID 33961781]; CTIF (BioGRID) [PMID 29395067]; CUL3 (IntAct/BioGRID) [PMID 21145461]; DAZL (BioGRID) [PMID 29395067]; DCAF4 (BioGRID) [PMID 37689310]; DDRGK1 (BioGRID) [PMID 32807901]; DDX19B (BioGRID) [PMID 29395067]; DGCR8 (IntAct/BioGRID) [PMID 28514442, 33961781]; ECT2 (BioGRID) [PMID 31586073]; ELAVL1 (BioGRID) [PMID 19322201]; ELAVL2 (IntAct/BioGRID) [PMID 28514442, 33961781]; EXD2 (BioGRID) [PMID 32877691]; FAM120A (BioGRID) [PMID 33961781]; FBL (IntAct/BioGRID) [PMID 29568061, 34079125].
LARP1B interacts with FGF17 (BioGRID) [PMID 33961781]; FXR1 (BioGRID) [PMID 29395067]; FZR1 (BioGRID) [PMID 33306668]; GLDC (BioGRID) [PMID 34244482]; GLI4 (BioGRID) [PMID 33961781]; GSK3A (BioGRID) [PMID 36779422]; GSK3B (IntAct/BioGRID) [PMID 29568061, 36779422]; GSPT2 (IntAct/BioGRID) [PMID 28514442, 33961781]; H1-1 (BioGRID) [PMID 33961781]; H1-3 (BioGRID) [PMID 33961781]; H1-4 (IntAct/BioGRID) [PMID 28514442, 33961781]; H1-5 (BioGRID) [PMID 33961781]; H1-7 (BioGRID) [PMID 33961781]; H2AX (IntAct/BioGRID) [PMID 28514442, 33961781]; H4C1 (IntAct/BioGRID) [PMID 30021884]; H4C11 (IntAct/BioGRID) [PMID 30021884]; H4C12 (IntAct/BioGRID) [PMID 30021884]; H4C13 (IntAct/BioGRID) [PMID 30021884]; H4C14 (IntAct/BioGRID) [PMID 30021884]; H4C15 (IntAct/BioGRID) [PMID 30021884]; H4C16 (IntAct/BioGRID) [PMID 30021884]; H4C2 (IntAct/BioGRID) [PMID 30021884]; H4C3 (IntAct/BioGRID) [PMID 30021884]; H4C4 (IntAct/BioGRID) [PMID 30021884]; H4C5 (IntAct/BioGRID) [PMID 30021884].
LARP1B interacts with H4C6 (IntAct/BioGRID) [PMID 30021884]; H4C8 (IntAct/BioGRID) [PMID 30021884]; H4C9 (IntAct/BioGRID) [PMID 30021884]; HNRNPA1 (IntAct/BioGRID) [PMID 26186194, 28514442, 33961781]; HNRNPC (BioGRID) [PMID 33961781]; HNRNPCL1 (BioGRID) [PMID 33961781]; HNRNPCL2 (BioGRID) [PMID 33961781]; HNRNPU (BioGRID) [PMID 33961781]; HNRNPUL2 (BioGRID) [PMID 33961781]; IGF2BP2 (BioGRID) [PMID 29395067]; IGF2BP3 (BioGRID) [PMID 33961781]; ILF2 (BioGRID) [PMID 33961781]; ILF3 (BioGRID) [PMID 33961781]; KIF23 (BioGRID) [PMID 31586073]; KIF2A (IntAct/BioGRID) [PMID 21516116, 25416956]; LARP1 (IntAct/BioGRID) [PMID 28514442, 33961781]; LARP4B (BioGRID) [PMID 29395067, 33961781]; LARP7 (BioGRID) [PMID 29845934, 33961781]; LIN28A (BioGRID) [PMID 33961781]; LIN28B (BioGRID) [PMID 33961781]; LSM14A (BioGRID) [PMID 29395067]; LUC7L2 (BioGRID) [PMID 26186194]; MAGEB2 (BioGRID) [PMID 33961781]; MAP7 (BioGRID) [PMID 33961781]; MEOX2 (BioGRID) [PMID 32296183].
LARP1B interacts with MEPCE (BioGRID) [PMID 29845934]; METTL14 (BioGRID) [PMID 36597993]; MKRN2 (BioGRID) [PMID 29395067]; MOV10 (BioGRID) [PMID 29395067]; MRPL28 (IntAct/BioGRID) [PMID 32296183]; MSLN (BioGRID) [PMID 33961781]; MYBBP1A (BioGRID) [PMID 33961781]; NDN (IntAct) [PMID 32529326]; NEIL1 (BioGRID) [PMID 33961781]; NIFK (IntAct/BioGRID) [PMID 26186194, 28514442, 33961781]; NOG (BioGRID) [PMID 33961781]; NUP42 (BioGRID) [PMID 33961781]; OASL (BioGRID) [PMID 33961781]; PABPC1 (BioGRID) [PMID 29395067]; PABPC5 (BioGRID) [PMID 33961781]; PAIP1 (BioGRID) [PMID 33961781]; PAIP2B (BioGRID) [PMID 33961781]; PER1 (BioGRID) [PMID 33961781]; PIBF1 (BioGRID) [PMID 32296183]; POC1A (IntAct/BioGRID) [PMID 26638075]; POLR2J (BioGRID) [PMID 21988832]; PRR3 (BioGRID) [PMID 33961781]; PTBP3 (BioGRID) [PMID 33961781]; PURG (BioGRID) [PMID 33961781]; RABIF (IntAct/BioGRID) [PMID 32296183].
LARP1B interacts with RAF1 (BioGRID) [PMID 36244648]; RBBP8NL (IntAct/BioGRID) [PMID 32296183]; RBM39 (BioGRID) [PMID 28302793]; RBM47 (BioGRID) [PMID 33961781]; RBMS2 (BioGRID) [PMID 33961781]; RC3H1 (BioGRID) [PMID 30209976]; REXO4 (BioGRID) [PMID 33961781]; RNF151 (BioGRID) [PMID 33961781]; RPL17 (BioGRID) [PMID 33961781]; RPL19 (BioGRID) [PMID 33961781]; RPL23AP32 (BioGRID) [PMID 33961781]; RPL26 (BioGRID) [PMID 33961781]; RPL31 (BioGRID) [PMID 33961781]; RPL36AL (BioGRID) [PMID 33961781]; RPLP0 (BioGRID) [PMID 33961781]; RPS10 (BioGRID) [PMID 33961781]; RPS19 (BioGRID) [PMID 33961781]; RPS2 (BioGRID) [PMID 26186194, 33961781]; RPS20 (BioGRID) [PMID 34079125]; RPS3 (BioGRID) [PMID 33961781]; RPS3A (BioGRID) [PMID 33961781]; RPS6 (BioGRID) [PMID 33961781]; RPSA (BioGRID) [PMID 33961781]; RPSA2 (BioGRID) [PMID 33961781]; RSL1D1 (BioGRID) [PMID 33961781].
LARP1B interacts with SERBP1 (BioGRID) [PMID 28695742, 34079125]; SNRNP70 (IntAct/BioGRID) [PMID 28514442, 29802200, 33961781]; SRSF1 (BioGRID) [PMID 33961781]; SRSF3 (BioGRID) [PMID 33961781]; SRSF4 (BioGRID) [PMID 33961781]; SRSF5 (BioGRID) [PMID 33961781]; SRSF6 (BioGRID) [PMID 33961781]; SRSF7 (BioGRID) [PMID 33961781]; STAU1 (BioGRID) [PMID 36232890]; SURF6 (BioGRID) [PMID 33961781]; SYNCRIP (BioGRID) [PMID 29395067]; TBC1D25 (IntAct/BioGRID) [PMID 32296183]; THAP3 (BioGRID) [PMID 33961781]; TRA2A (IntAct/BioGRID) [PMID 26186194, 28514442, 33961781]; TRIM69 (IntAct/BioGRID) [PMID 25416956]; UBC (BioGRID) [PMID 23314748]; WDR46 (BioGRID) [PMID 28514442, 33961781]; YBX1 (IntAct/BioGRID) [PMID 25497084, 33961781]; YBX2 (BioGRID) [PMID 33961781]; YWHAG (IntAct/BioGRID) [PMID 36931259]; YWHAH (IntAct/BioGRID) [PMID 36931259]; YWHAQ (IntAct/BioGRID) [PMID 36931259]; ZBTB47 (BioGRID) [PMID 33961781]; ZC3H3 (IntAct/BioGRID) [PMID 26186194, 28514442, 33961781]; ZFC3H1 (BioGRID) [PMID 33961781].
LARP1B interacts with ZNF346 (BioGRID) [PMID 33961781]; ZRANB1 (BioGRID) [PMID 35944360].